Organism: Homo sapiens
Source: UniBind robust binding sites (part 8 of 9)
Method: ChIP-seq peaks with a well-placed motif match, within 1000 bases of a transcription start site; from most of the collection's experiments

Genes with a site, most supported first, continued:
NUDT15, MED4, MLNR, PHF11, EBPL, AL158195.1, GUCY1B2, ENSG00000289894, FAM124A, RNU6-65P, TMEM272, ENSG00000285444, ENSG00000279677, ENSG00000271564, VPS36, ENSG00000244471, TARDBPP2, KLHL1, ATXN8OS, KLF5, RNY1P5, AL353660.1, COMMD6, AC000403.1, FBXL3,
MYCBP2-AS1, POU4F1, SLITRK1, ENSG00000233211, TGDS, LINC00391, BRD7P5, CLDN10, DZIP1, UGGT2, OXGR1, AL161896.1, SLC15A1, DOCK9, ENSG00000260992, RN7SKP9, ENSG00000285448, TM9SF2, ENSG00000280734, ENSG00000234168, AL137139.2, NALCN-AS1, FGF14, ERCC5, AL137246.2,
ENSG00000275502, AL359436.1, RN7SKP10, ENSG00000289010, NAXD, NAXD-AS1, SOX1-OT, SOX1, ENSG00000229520, AL356740.1, F10, GRTP1-AS1, LINC00552, GAS6, GAS6-DT, ENSG00000260910, C13orf46, ENSG00000232487, OR11G2, TEP1, KLHL33, EGILA, EDDM3B, RNASE6, TMEM253,
SALL2, TRAV6, ENSG00000256221, TRDD3, TRAJ50, TRAJ49, TRAJ8, TRAJ7, ABHD4, AC243965.2, SLC7A7, MRPL52, PRMT5, PRMT5-DT, PSMB5, C14orf119, BCL2L2-PABPN1, MIR208A, NGDN, DHRS4L2, AL136419.3, EMC9, CHMP4A, ENSG00000254692, RABGGTA,
AL096870.6, AL096870.8, ADCY4, RIPK3, ENSG00000258657, LINC02293, MIR4307HG, ENSG00000286479, LINC02282, AL133372.3, AL133372.2, SCFD1, RPL12P5, RNU6-8, EGLN3, RALGAPA1, RNU7-93P, NKX2-8, AL392023.1, FBXO33, LOC105370460, FKBP3, FANCM, LINC02303, MDGA2,
RN7SL1, ENSG00000289531, CDKL1, AL359397.1, MAP4K5, NIN, GNG2, RTRAF, PTGDR, MIR5580, CDKN3, SAMD4A, RNU6ATAC9P, LGALS3, TBPL2, RPL7AP4, AL355773.1, PELI2, AL138995.1, SLC35F4, LINC00216, AL049874.3, ENSG00000288928, SNAPC1, SYT16,
KCNH5, WDR89, LOC105370532, HSPA2, LINC02324, TMEM229B, RAD51B, ENSG00000258623, ENSG00000287913, SLC39A9, ERH, SMOC1, ENSG00000258689, SIPA1L1-AS1, RGS6, RBM25, ENSG00000258813, PSEN1, ENSG00000133961, ENSG00000222604, RPS6KL1, TMED10, AL691403.2, FLVCR2-AS1, TMEM63C,
TMED8, SAMD15, SPTLC2, ALKBH1, SLIRP, RPL17P3, AL049775.2, FLRT2, KCNK10, EML5, AL121768.1, FOXN3-AS1, FOXN3-AS2, KCNK13, TTC7B-AS2, TC2N, SLC24A4, LYSET, MOAP1, ENSG00000259066, AL132642.1, OTUB2, IFI27L2, SERPINA1, ENSG00000289541,
SERPINA5, GSC, ENSG00000285205, GLRX5, SNHG10, TCL1B, ATG2B, GSKIP, BCL11B, RN7SL523P, ENSG00000258666, AL163974.1, ENSG00000276919, SNORD114-19, LOC124903419, MIR411, MIR299, LOC105370670, AL355836.3, ENSG00000259088, AL118558.4, MIR4309, AL132801.1, ENSG00000289917, LINC00605,
ENSG00000270705, AL161669.3, RAP2CP1, TRMT61A, ENSG00000260285, AL049840.4, AL132712.2, AL132712.1, AL512357.2, C14orf180, MIR4710, AL583722.4, GPR132, AL512356.5, IGHE, IGHD5-24, IGHD2-21, IGHD2-15, IGHD2-8, ENSG00000254279, IGHVIII-5-2, ENSG00000238275, ENSG00000276210, IGHV3-30, IGHVIII-38-1,
ENSG00000229092, IGHV3-48, IGHVII-49-1, IGHV3-52, IGHV3-53, IGHV4-55, IGHVIII-67-4, ENSG00000276141, ENSG00000290399, TUBGCP5, MAGEL2, ENSG00000214265, SNURF, ATP10A, AC104002.2, AC127522.1, AC107980.1, ENTREP2, LCIIAR, LINC02249, FAN1, MIR211, ARHGAP11A, ENSG00000262728, ARHGAP11A-SCG5,
LOC105370759, RYR3, RYR3-DT, EMC7, PGBD4, ENSG00000261559, AQR, ENSG00000280396, ENSG00000261635, LINC02345, PAK6-AS1, IVD, AC091045.1, RPUSD2, SUMO2P15, EXD1, CHP1, OIP5-AS1, NDUFAF1, PLA2G4B, PLA2G4D, PLA2G4F, TMEM87A, GANC, HAUS2,
LRRC57, ENSG00000285942, TGM5, PDIA3, CATSPER2P1, SERINC4, HYPK, FRMD5, DUOX1, DUOXA1, AC051619.4, AFG2B, COXFA4L3, AC090527.3, SQOR, DTWD1, FAM227B, HDC, TIPE3, AC020891.2, MIR7973-2, AC020891.1, DMXL2, TMOD2, AC026770.1,
TMOD3, RNU6-90P, DNAAF4, DNAAF4-CCPG1, PYGO1, ENSG00000285805, TEX9, RNU6-844P, AC018904.2, ICE2, RORA-AS1, ENSG00000259675, C2CD4B, TLN2-AS2, ENSG00000259370, AC103740.2, PCLAF, ENSG00000259316, ZNF609, ANKDD1A, RNU5A-1, ENSG00000289992, ENSG00000249271, RAB11A, MEGF11,
LETM1P1, SMASR, CALML4, SPESP1, SPESP1-NOX5, ENSG00000289525, AC009434.1, LINC02204, THAP10, ENSG00000260173, AC100827.4, LOXL1, ISLR2, ISLR, LOC124903523, CCDC33, ENSG00000260103, AC012435.3, ENSG00000275527, EDC3, LMAN1L, MIR6882, ENSG00000260483, TRCG1P, ENSG00000260104,
ENSG00000260892, TMEM266, LINGO1-AS1, LINGO1-AS2, ENSG00000280359, ENSG00000214646, ADAMTS7P3, ENSG00000290667, ENSG00000259562, CHRNA5, CHRNA3, ENSG00000290426, ENSG00000273512, LOC646938, RASGRF1-AS1, TMED3, ENSG00000259229, ENSG00000259642, AC015871.4, AC016705.3, ENSG00000259461, IL16, AC026956.2, SAXO2, ENSG00000278603,
RPS17, ENSG00000278013, ENSG00000284803, CPEB1, CPEB1-AS1, SNHG21, AC105339.6, WHAMM, HOMER2, RAMAC, ENSG00000260608, TM6SF1, AC024270.5, UBE2Q2P1, LINC00933, ENSG00000176700, NMB, KLHL25, MIR548AP, LINC00052, NTRK3, MRPS11, MRPL46, KIF7, MESP2,
ZNF710-AS1, U7, RN7SL736P, PRC1-AS1, ENSG00000258665, SV2B, AC127520.1, AC123784.1, CRAT37, AC108457.1, ENSG00000258627, MCTP2, ENSG00000280304, ENSG00000280048, AC012409.1, SPATA8, SPATA8-AS1, ENSG00000251209, AC015722.2, FAM169BP, AC118658.1, AC015660.5, LOC105371022, AC015712.7, LRRK1,
AC019254.2, AC019254.1, ENSG00000226942, HBM, HBAP1, HBA1, ENSG00000286901, RGS11, ENSG00000230428, MIR5587, MIR3176, PRR35, NHLRC4, RAB40C, RHBDL1, Z97653.1, RPUSD1, CHTF18, LMF1-AS1, SSTR5, SSTR5-AS1, C1QTNF8, ENSG00000260702, AC120498.8, TPSD1,
AC120498.2, TPSP1, UBE2I-AS1, BAIAP3, TSR3, GNPTG, CCDC154, AL031600.2, TMEM204, MRPS34, HS3ST6, SNORA64, NOXO1, AC005606.2, AC005606.1, ZNF598, NPW, PKD1-AS1, AC009065.5, SNORD60, ENSG00000281010, CASKIN1, BRICD5, E4F1, MIR4717,
NTN3, PDPK1, SNORA3C, AC004233.1, ENSG00000289281, LOC100128770, RNU1-125P, RNU1-22P, AC108134.2, MIR6126, C16orf90, ENSG00000278942, AC004494.1, NLRC3, AC006111.2, CREBBP, GLIS2-AS1, AC012676.1, DNAJA3, C16orf96, SMIM22, NAGPA, ENSG00000260338, RBFOX1, AC005774.2,
ENSG00000260289, AC018767.3, USP7-AS1, TVP23A, AC007220.2, PRM3, LOC124900380, LOC105371083, APOLTP, AC007216.2, GSPT1, ENSG00000259899, SHISA9, LINC02186, MIR193B, RRN3, ENSG00000260735, PKD1P6, AC126763.1, MIR3180-4, BMERB1, MARF1, MIR484, ABCC1, ENSG00000279410,
TMC7, ITPRIPL2, ENSG00000261427, ENSG00000280265, GDE1, IQCK, GPR139, ACSM3, CRYM, ABCA15P, OTOA, SMG1P1, RRN3P3, ENSG00000291060, HS3ST2, LOC107984851, SCNN1B, CCNYL7, UBFD1, EARS2, AC012317.1, RBBP6, AC133552.5, LCMT1-AS2, HS3ST4,
SULT1A2, SULT1A1, ENSG00000288656, ENSG00000289755, ENSG00000289756, PAWRP2, CD19, ENSG00000291188, ENSG00000289080, AC009093.4, AC009093.6, SPN, AC009133.3, AC009133.2, ENSG00000280607, ASPHD1, DOC2A, TLCD3B, ENSG00000290693, ENSG00000273724, AC106782.5, AC116348.3, ZNF688, AC002310.2, AC135050.3,
PRSS8, PRSS36, TRIM72, PYDC1, COX6A2, AC026471.5, ARMC5, AC026471.1, TGFB1I1, ENSG00000280132, AC026471.3, ENSG00000260472, CLUHP3, AC074050.4, ZNF267, LOC105371200, TP53TG3GP, ABCC11, LOC105371240, AC027348.1, HEATR3, ENSG00000259843, ENSG00000260031, ADCY7, NOD2,
AC007728.3, ENSG00000279779, TOX3, RPGRIP1L, IRX5, ENSG00000289307, RPL31P56, CES1, AC009102.2, OGFOD1, NUDT21, MT4, ENSG00000260549, ENSG00000291105, MT1E, MT1M, HERPUD1, DOK4, KATNB1, ENSG00000288753, CFAP20, ENSG00000260927, CSNK2A2, SETD6, ENSG00000289004,
AC092138.2, BEAN1, BEAN1-AS1, AC010542.2, TK2, AC010542.4, DYNC1LI2, DYNC1LI2-DT, PDP2, CIAO2B, CES2, PHAF1, ENSG00000265690, FHOD1, SLC9A5, LRRC36, KCTD19, RNU1-123P, ZDHHC1, AC027682.4, GFOD2, ENSG00000262141, PSKH1, PSMB10, ENSG00000262962,
DUS2, DDX28, NFATC3, MIR6773, ESRP2, AC020978.4, SLC7A6OS, PRMT7, RNU4-30P, SMPD3, AC099521.3, TANGO6, SNTB2, COG4, SF3B3, CALB2, ZNF19, CHST4, AP1G1, ENSG00000261227, PSMD7, PSMD7-DT, CTRB2, ENSG00000240338, ENSG00000280152,
ENSG00000259992, ADAT1, ADAMTS18, ENSG00000279129, AC009159.2, ATMIN, ENSG00000260213, RNU6-1191P, AC009148.1, MIR7854, AC099524.1, ENSG00000289733, AC092142.2, CDH13, ADAD2-AS1, MEAK7, AC025280.3, MIR5093, RNU1-103P, MIR6774, ENSG00000268804, AC092723.5, AC135012.1, ENSG00000268505, FOXF1,
ENSG00000260944, ENSG00000279142, LOC101928708, AC010531.7, ZCCHC14, ZCCHC14-DT, JPH3, AC010536.3, KLHDC4, SLC7A5, AC134312.4, IL17C, GALNS, TRAPPC2L, PABPN1L, ENSG00000205018, AC135782.2, AC135782.3, CDH15, RNU6-430P, AC010538.1, ENSG00000267048, AC133919.1, LINC02193, DOC2B,
LIAT1, LOC105371430, ENSG00000262708, GLOD4, MRM3, TIMM22, MIR3183, AC144836.1, SCARF1, TLCD2, DPH1, MIR212, MIR132, SGSM2, TSR1, ENSG00000289388, ENSG00000263345, PAFAH1B1, AC005696.1, ENSG00000267129, ASPA, AC087292.1, RN7SL774P, UBE2G1, MYBBP1A,
AC118754.2, PELP1, PELP1-DT, ENSG00000280254, GLTPD2, PSMB6, MINK1, ENSG00000230201, RN7SL784P, CHRNE, SLC52A1, ZFP3, ZFP3-DT, ZNF594, ZNF594-DT, RNU6-1264P, AIPL1, PITPNM3, ENSG00000274114, ENSG00000290366, ALOX12P2, AC040977.1, RNASEK-C17orf49, SLC16A13, ASGR1,
MIR324, EIF5A, TMEM102, FGF11, ENSG00000272884, AC113189.3, SENP3, SNORA48, CD68, ATP1B2, TP53, SCARNA21, RNF227, KCNAB3, TRAPPC1, GUCY2D, HES7, AURKB, LINC00324, ENSG00000289984, KRABD2, AC135178.4, STX8, SHISA6, AC005548.1,
ENSG00000263684, ENSG00000280168, MIR548H3, HS3ST3A1, COX10, COX10-DT, MGC12916, PMP22, LOC124903931, LOC105371559, TTC19, ZSWIM7, NCOR1, CENPV, NOS2P4, ENSG00000128438, ENSG00000290698, MPRIP, AC104024.4, AC020558.6, AC020558.2, SMCR5, MIR33B, MIR6777, DRC3,
AC127537.1, EVPLL, TRIM16L, SLC5A10, ENSG00000262074, AC007952.4, SNORD3D, RNF112, AC004448.1, SLC47A1P1, AC115989.1, ENSG00000262681, AC005722.4, ENSG00000265916, ENSG00000235323, LINC01563, DHRS7B, TMEM11, TMEM11-DT, ENSG00000265453, AC069366.2, NLK, POLDIP2, VMA12, ENSG00000258924,
VTN, ENSG00000279532, SLC46A1, FOXN1, ALDOC, RPL23A, SNORD42B, LOC101927018, PIPOX, LOC100421028, TP53I13, ENSG00000290082, AC104564.2, ENSG00000263370, AC011840.2, RN7SL45P, MIR4725, MIR365B, AC007923.1, SUZ12, LRRC37B, ENSG00000264300, ENSG00000264164, ZNF207, MIR632,
PSMD11, CDK5R1, AC079336.1, AC079336.4, ENSG00000279781, ASIC2, AC011824.1, TMEM132E-DT, CCT6B, ZNF830, SLFN5, AC022916.1, ENSG00000289211, SLFN12L, AP2B1, MMP28, AC243829.1, PIGW, MYO19, MRM1, LHX1-DT, LHX1, AC243773.1, AATF, NPEPPSP1,
MRPL45, AC006449.1, EPOP, MLLT6, AC006449.2, RNA5SP440, PSMB3, RPL23, SNORA21, MIR6779, STAC2, PPP1R1B, TCAP, MIR4728, LRRC3C, AC090844.2, PSMD3, ENSG00000265799, THRA, RAPGEFL1, ENSG00000287644, ENSG00000279806, TNS4, KRT10, KRT20,
KRTAP16-1, MIR6510, KRT16, KRT17, RNA5SP442, FKBP10, HSPB9, STAT5A, ATP6V0A1, AC100793.2, RAMP2, RAMP2-AS1, ENSG00000279602, ARL4D, RNU6-470P, ENSG00000267166, AC007993.2, NAGS, ASB16, ENSG00000267691, SLC4A1, AC003043.2, GFAP, KIF18B, ENSG00000267334,
FMNL1-AS1, SPATA32, ENSG00000264589, MAPT-IT1, ENSG00000291018, ARL17A, AC040934.1, OSBPL7, AC018521.3, COPZ2, MIR152, AC004477.2, CBX1, SKAP1-AS2, HOXB1, ENSG00000239552, HOXB6, HOXB7, HOXB13, ENSG00000248278, RNU6-1313P, ENSG00000250282, AC002401.1, COL1A1, ENSG00000253102,
AC021491.3, ENSG00000290053, AC091062.1, SPAG9, NME1-NME2, NME1, HLF, COIL, ENSG00000286732, LOC101927557, ENSG00000280028, ENSG00000264914, ENSG00000229590, MKS1, LOC105371841, MPO, MIR142HG, MIR142, SUPT4H1, SEPTIN4, ENSG00000290039, GDPD1, MIR4729, RNU6-450P, NDUFB8P2,
TBC1D3P1-DHX40P1, LOC105371848, HEATR6, ENSG00000267416, SCARNA20, RPL32P32, CHCT1, ENSG00000213228, ENSG00000279713, ENSG00000125695, TCAM1P, GH2, ENSG00000259333, GH1, AC127029.2, ICAM2, PECAM1, POLG2, SMURF2, ENSG00000290457, RN7SL735P, RNU6-928P, CACNG4, AC007448.5, ENSG00000264093,
ENSG00000267472, AC005332.4, ENSG00000290793, LINC01482, PRO1804, MAP2K6, ENSG00000267184, KCNJ2, KCNJ2-AS1, ENSG00000200783, ENSG00000236770, AC064805.1, NAT9, SLC38A12, FADS6, HID1-AS1, TRIM80P, NUP85, SAP30BP-AS1, GALK1, H3-3B, UNK, MIR4738, GALR2, ZACN,
MFSD11, SRSF2, MIR636, RNU6-97P, RNU4-47P, AC068594.1, SEPTIN9-DT, AC111182.1, ENSG00000267506, AC021683.6, TMC8, TMEM235, LINC01993, ENSG00000267432, AC022966.1, TIMP2, LGALS3BP, C1QTNF1-AS1, AC233701.1, MIR4739, LINC02078, AC100791.2, ENSG00000262772, LOC124904072, CARD14,
SLC26A11, SGSH, NPTX1, ENSG00000290024, AC127496.2, AC127496.5, AC115099.1, NDUFAF8, AC027601.4, LINC03048, AC110285.2, ENSG00000289913, MIR4740, MIR3186, ENSG00000278200, ENSG00000289140, AC139149.1, TSPAN10, P4HB, ANAPC11, ALYREF, PCYT2, SIRT7, MAFG-AS1, ENSG00000263585,
AC145207.1, AC145207.7, DUS1L, AC132872.3, CD7, SECTM1, WDR45B, ENSG00000279613, RAB40B, ENSG00000289945, ENSG00000263063, AC130371.1, MIR8078, LINC01925, AP001178.3, ENOSF1, ENSG00000266575, ENSG00000286975, AP001025.1, L3MBTL4, LOC124904242, ENSG00000263627, AP005271.1, LOC105371993, ENSG00000267794,
ADGRA3P1, CEP192, ENSG00000266969, AP001198.2, AP002439.1, AP005131.2, RNMT, MIMS1, MC2R, LONRF2P1, AP005121.2, ENSG00000263748, SLC35D4, ENSG00000283084, ANKRD29, AC023983.1, ENSG00000264193, SS18, AC007996.1, AC090206.1, LOC105372035, DSC3, TTR, KLHL14, NOL4,
AC104985.2, ENSG00000289867, ZNF396, INO80C, ENSG00000267140, ENSG00000289891, ENSG00000267797, RPRD1A, ENSG00000267088, ENSG00000288545, HAUS1, LOXHD1, ENSG00000280212, SKOR2, ENSG00000279629, LIPG, SKA1, AC012433.2, POLI, ENSG00000277324, C18orf54, STARD6, LINC01929, TCF4-AS1, LOC105372126,
AC027584.1, ONECUT2, NARS1, SEC11C, GRP, RAX, AC016229.1, AC090409.1, TNFRSF11A, ZCCHC2, LINC01538, DSEL, DSEL-AS1, CCDC102B, ENSG00000288828, ENSG00000263958, TIMM21, FBXO15, CYB5A, AC090398.2, DIPK1C, LOC107985177, AC087399.1, ENSG00000263146, AC021594.2,
AC139100.1, ENSG00000282508, SPMAP2, GZMM, HCN2, ENSG00000267036, FSTL3, MISP, AZU1, PRTN3, WDR18, AC004528.2, TMEM259, RNU6-2, ABCA7, ENSG00000290166, CBARP, ENSG00000267778, ATP5F1D, CIRBP-AS1, EFNA2, AC005329.2, ENSG00000248015, RPS15, C19orf25,
MEX3D, AC005256.1, ATP8B3, LOC100288123, ENSG00000267125, AC012615.4, AC012615.1, AC012615.5, CSNK1G2-AS1, ENSG00000275468, MIR1227, AMH, MIR4321, SPPL2B, LSM7, TIMM13, AC092068.2, THOP1, AC005944.1, NCLN, CELF5, ENSG00000279599, ENSG00000267436, AC004637.1, RAX2,
SNORD37, EEF2, CREB3L3, EBI3, YJU2, ENSG00000280247, SHD, MIR4746, AC011498.2, ENSG00000280239, AC011498.6, PLIN4, LRG1, ENSG00000267385, MIR7-3HG, MIR7-3, FEM1A, UHRF1, SAFB2, SAFB, FUT3, FUT5, CAPS, AC104532.2, CLPP,
AC011491.3, PSPN, SLC25A23, TUBB4A, TNFSF9, C3, MIR6791, ZNF557, MBD3L3, ENSG00000267952, CLEC4GP1, LRRC8E, ENSG00000268149, TGFBR3L, CTXN1, ENSG00000269139, ELAVL1, ENSG00000289255, MARCHF2, MUC16, ENSG00000283108, ZNF560, AC008567.2, ZNF561, ZNF561-AS1,
UBL5, COL5A3, MIR4322, S1PR2, ICAM4, RAVER1, AC114271.1, CDC37, MIR1181, S1PR5, MIR1238, RNU7-140P, ILF3, ILF3-DT, QTRT1, MIR6793, YIPF2, TIMM29, SPC24, ENSG00000279807, AC011472.3, PLPPR2, CNN1, ZNF441, ZNF491,
AC008543.5, ZNF440, ZNF763, ENSG00000286098, ZNF433, ENSG00000213297, ZNF625, ZNF442, ENSG00000230310, WDR83OS, ENSG00000269590, AC018761.4, AC010422.2, GNG14, SYCE2, RAD23A, GADD45GIP1, STX10, ENSG00000267598, CACNA1A, MRI1, ENSG00000267582, PODNL1, DCAF15, EEF1DP1,
PTGER1, AC004257.1, CYP4F22, ENSG00000267594, POLRMTP2, ENSG00000280412, ENSG00000267609, AP1M1, AC020911.3, AC008764.5, SLC35E1, LOC105372295, ENSG00000279748, AC008764.7, CPAMD8, USHBP1, PLVAP, TMEM221, NIBAN3, COLGALT1, AC008761.1, B3GNT3, SNORA68, SLC5A5, ENSG00000279617,
ENSG00000279172, IL12RB1, MPV17L2, CIST1, LSM4, MIR3189, TMEM59L, COMP, CERS1, ENSG00000269019, NCAN, TM6SF2, ENSG00000267629, SUGP1, MAU2, AC092067.1, YJEFN3, ZNF93, ZNF90, ENSG00000240673, ENSG00000267220, ZNF626, ENSG00000269110, ZNF714, ZNF493,
ZNF429, ZNF91, LINC01224, RPSA2, ZNF726, AC020905.1, ENSG00000267799, RNA5SP470, ENSG00000267014, UQCRFS1, UQCRFS1-DT, AC007786.4, VSTM2B-DT, VSTM2B, CCNE1, ZNF536, TSHZ3, ENSG00000267662, RN7SL789P, ENSG00000290058, TDRD12, AC008736.2, AC008738.7, SLC7A10, AC008738.6,
ENSG00000269811, ENSG00000279971, AC002128.1, FFAR1, GAPDHS, ETV2, UPK1A, IGFLR1, LIN37, ARHGAP33, PRODH2, LRFN3, OVOL3, AC092295.1, ZNF260, ZNF850, ZNF850-DT, LINC01535, ZNF793, ZNF793-AS1, AC011479.3, AC011479.2, YIF1B, KCNK6, RINL,
CCER2, ACP7, PAK4, ENSG00000213926, IFNL4P1, IFNL1, LRFN1, SELENOV, FBL, CCNP, AC118344.1, ENSG00000268797, HNRNPUL1, DMAC2, ENSG00000269800, CEACAM21, AC243960.1, MIR6797, ATP1A3, ENSG00000285505, TMEM145, ZNF575, XRCC1, PINLYP, CADM4,
PLAUR, LYPD5, ZNF283, AC006213.2, ENSG00000267191, ZNF45, ZNF230, ZNF230-DT, ZNF224, ZNF225-AS1, ZNF225, ZNF226, AC138470.2, ZNF112, ENSG00000267188, ZNF229, CEACAM20, ENSG00000224366, CEACAM16-AS1, APOC1P1, CKM, ERCC2, AC011484.1, PNMA8B, PTGIR,
AP2S1, TMEM160, LOC124904731, DHX34, ENSG00000288827, ZNF541, RN7SL322P, ENSG00000278999, EHD2, TPRX1, PLA2G4C-AS1, AC011466.1, CYTH2, LOC105372430, SULT2B1, SPACA4, NTN5, FUT2, IZUMO1, NUCB1, AC008687.2, GFY, SNORD35B, MIR150, RCN3,
PRRG2, NOSIP, SCAF1, BCL2L12, IRF3, CPT1C, AP2A1, PTOV1, PTOV1-AS1, MIR4749, AC018766.1, ENSG00000287001, KCNC3, AC008655.2, ENSG00000142539, MYBPC2, C19orf81, SHANK1, CLEC11A, ENSG00000269565, AC010325.2, SNORD88A, KLK4, KLK5, AC011483.1,
KLK8, KLK10, KLK11, ENSG00000267895, VSIG10L, ETFB, AC008750.5, ENSG00000254760, SIGLEC10, ENSG00000269388, LINC01530, ENSG00000243680, AC011468.3, ZNF836, ENSG00000267827, AC010320.1, ZNF480, AC010320.3, ZNF578, AC010332.3, AC022150.2, ZNF611, ZNF28, ZNF468, AC010328.1,
ZNF415, ZNF347, ZNF765, MIR512-1, MIR512-2, CACNG8, NDUFA3, OSCAR, LENG1, MBOAT7, ENSG00000275210, TTYH1, RDH13, MIR6804, BRSK1, AC020922.4, AC020922.3, TMEM238, RPL28, MIR6805, ZNF579, CCDC106, EPN1, AC008735.2, AC010525.1,
LINC01864, ZSCAN5A-AS1, AC006116.9, ZNF542P, ZNF471, ZFP28, ZFP28-DT, ZNF470, ZNF470-DT, ZNF71, ZIM2-AS1, ZNF835, ZNF264, ZNF543, ZNF304, AC005261.2, ZNF419, ENSG00000268107, ZNF550, ZNF416, ZNF134, TPRG1LP1, ZNF671, ZNF417, ENSG00000269476,
ZSCAN1, ZSCAN18, ZNF274, ZNF837, ZNF584, ENSG00000232098, ZNF324, RN7SL525P, CHMP2A, ENSG00000228643, AC105393.1, TMEM18, TMEM18-DT, ENSG00000223751, LINC01115, ENSG00000290112, ENSG00000288786, AC011995.1, EIPR1, AC108488.1, RPS7, LOC124907726, LOC112268411, LOC124905951, ENSG00000235665,
LOC105373411, ITGB1BP1, CPSF3, LOC105373418, AC082651.4, ENSG00000243491, AC010969.1, LOC101929691, ATP6V1C2, RPL6P4, AC099344.2, MIR4429, RNA5SP85, ENSG00000239899, AC106875.2, LOC100506405, MIR548S, MIR3125, CYRIA, RDH14, AC023137.1, AC012065.1, GDF7, ENSG00000234189, ENSG00000234207,
LINC01884, AC009242.1, ENSG00000234946, FKBP1B, SF3B6, PFN4, ENSG00000276087, AC009228.1, DNAJC27, DNAJC27-AS1, MIR1301, ASXL2, KIF3C, ENSG00000214465, GAREM2, SELENOI, ADGRF3, AC015977.2, SLC35F6, CENPA, AC013472.2, AGBL5, ABHD1, EIF2B4, SNX17,
ENSG00000277035, FOSL2-AS1, SPDYA, AC097724.1, AC105398.1, ALK, LBH, ENSG00000280154, LCLAT1, ENSG00000230118, GALNT14, LINC01946, ENSG00000228262, VIT, STRN, EIF2AK2, NDUFAF7, CEBPZ, ENSG00000285925, RNU6-951P, ATL2, ENSG00000271443, ENSG00000235586, ENSG00000232518, MAP4K3,
MAP4K3-DT, ENSG00000236533, PKDCC, ENSG00000232202, LOC107985876, THADA, ENSG00000278957, ENSG00000277311, LINC01833, ENSG00000274547, SIX3, SIX3-AS1, SRBD1, EPAS1, AC073283.2, PPP1R21, ENSG00000272663, ERLEC1, ENSG00000115239, RNU6-433P, RPS27A, CLHC1, PPP4R3B-DT, PPP4R3B, LOC100129434,
ENSG00000233891, MIR4432, ENSG00000212978, DEMA1, SNORA70B, ENSG00000234624, XPO1, PELI1, MIR4434, RN7SL341P, AC007880.1, RN7SL635P, ENSG00000214533, ENSG00000226819, ETAA1, ENSG00000235495, PNO1, DNAAF10, AC017083.1, PCBP1, AC016700.3, TIA1, VAX2, ENSG00000277764, ATP6V1B1,
OR7E91P, CYP26B1, STAMBP, ACTG2, ENSG00000257800, AC104135.1, EVA1A, MRPL19, AC068616.1, LRRTM1, LINC01815, ENSG00000228225, AC106874.1, DNAH6, TMSB10, LINC01964, TGOLN2, ENSG00000290110, CAPG, VAMP5, RNU1-38P, MIR6071, IMMT, AC009309.1, CHMP3-AS1,
RMND5A, RNF103-CHMP3, CD8A, RNU2-63P, LOC105374852, IGKC, OTOP1P1, CYP4F32P, FAM95A, ENSG00000232594, ENSG00000288960, FAHD2A, ANKRD33BP1, DUSP2, LOC105373496, CNNM4, AC092636.1, RNA5SP101, ENSG00000271569, AC092675.1, MITD1, MRPL30, ENSG00000270699, AC092168.1, ENSG00000289077,
NPAS2, CREG2, RFX8, LOC105373514, ENSG00000281162, ENSG00000289167, IL1R2, SLC9A4, ENSG00000256637, ENSG00000228968, ENSG00000279904, AC010884.2, MRPS9-AS1, TSLIG2, ENSG00000272994, LINC02946, CD8B2, RPL10P5, MTLN, ACOXL-AS1, FBLN7, ZC3H8, IL37, IL1RN, PAX8-AS1,
PAX8, ENSG00000225398, PGM5P4-AS1, AC104653.2, ACTR3-AS1, DPP10, DPP10-AS1, LOC102723413, AC009303.3, ENSG00000226856, LINC01956, EN1, C1QL2, AC012363.2, INHBB, AC018866.1, TFCP2L1, ENSG00000279874, AC012508.1, LOC105373604, MIR4783, IWS1, GPR17, ZFP91P1, PLAC9P1,
ENSG00000291116, ENSG00000231240, VMA22, IMP4, GPR148, KLF2P4, MTCO1P18, LINC03124, AC103564.1, YBX1P7, RN7SKP103, RNU6-579P, MIR3679, ENSG00000228098, LCT-AS1, NXPH2, ENSG00000287147, QTMAN-AS1, ENSG00000275372, ENSG00000287115, TEX41, KIF5C, LYPD6, CACNB4, AC079790.1,
FMNL2, RPRM, ENSG00000230562, ENSG00000213189, CD302, AC009961.4, ITGB6, SLC4A10, AC008063.2, KCNH7, ENSG00000237844, SLC38A11, AC011303.1, CSRNP3, SCN1A, RN7SKP152, SPC25, LRP2, PHOSPHO2, CFAP210, LOC124900531, SP5, LINC01124, AC007405.4, ENSG00000289413,
AC078883.2, ENSG00000237617, RPL5P7, LINC01960, ENSG00000227180, SP9, ENSG00000280414, CIRSR, SCRN3, ATP5MC3, EVX2, HOXD12, HOXD11, HOXD10, MTX2, ENSG00000223777, SESTD1, ENSG00000234663, ITGA4, NCKAP1, NUP35, ZNF804A, LOC105373780, ITGAV, ENSG00000289205,
ENSG00000213601, INPP1, AC005540.1, GLULP6, LINC01825, DNAH7, FTCDNL1, C2orf69, LOC101927687, SPATS2L, AOX1, ENSG00000244301, ENSG00000237166, ENSG00000291279, NIF3L1, PPIL3, CFLAR-AS1, SUMO1, CD28, PPIAP68, ENSG00000277502, ENSG00000279220, FAM237A, FASTKD2, MDH1B,
AC008269.1, ENSG00000237892, ENSG00000229647, MIR1302-4, CREB1, ENSG00000223725, PLEKHM3, UNC80, ERBB4, VWC2L, MARCHF4, LINC01280, IGFBP2, ENSG00000233143, IGFBP5, ENSG00000291236, RUFY4, MIR26B, CFAP65, IHH, AC114803.1, DES, ASIC4, ENSG00000227432, SLC4A3,
LOC105373888, ENSG00000231802, MIR4268, SGPP2, SCG2, AP1S3, MIR4439, DOCK10, IRS1, AC010735.2, AC009410.1, LINC01807, PID1, DNER, ENSG00000279964, ENSG00000230385, SPATA3, C2orf72, AC009407.1, AC017104.1, B3GNT7, AC017104.3, TEX44, AC104634.2, MIR1244-1,
NPPC, DIS3L2, ENSG00000275157, ALPP, ECEL1P2, AC068134.2, ECEL1, PRSS56, CHRNG, GIGYF2, HJURP, ARL4C, ENSG00000278593, SH3BP4, RNU1-31P, ACKR3, AC084030.1, COL6A3, MLPH, ENSG00000289261, MIR6811, PRLH, ERFE, HES6, PER2,
ENSG00000283635, ENSG00000286307, AC023787.2, LOC124908011, MIR4786, LOC124906196, AC124862.1, RNPEPL1, ENSG00000274977, KIF1A, TANAR, SNED1, ENSG00000225521, ANO7, DTYMK, AC114730.2, GAL3ST2, FAM240C, LOC285097, AL034548.2, SRXN1, SCRT2, ENSG00000270299, SLC52A3, RSPO4,
AL110114.1, SNPH, ENSG00000234282, PDYN, STK35, LOC105372502, TGM3, SNRPB, TMC2, CPXM1, OXT, AVP, DDRGK1, ITPA, ENSG00000289494, GFRA4, SPEF1, AL031670.1, PRNT, LRRN4, ANKEF1, ENSG00000235036, MIR6870, ENSG00000230990, LOC102606466,
AL133331.1, SPTLC3, ENSAP1, BANF2, DTD1, DTD1-AS1, LINC00652, LCDR, INSM1, PAX1, LOC284788, THBD, ENSG00000234832, CSTL1, CST4, CST1, CSTP1, GAPDHP53, AL049594.1, ENSG00000236542, ENSG00000175170, FAM182A, AL078587.1, AL078587.2, MIR3193,
TPX2, ENSG00000289492, FOXS1, RNA5SP481, TM9SF4, TSPY26P, NOL4L-AS1, ENSG00000175730, CDK5RAP1, ENSG00000288878, ACTL10, AL031668.1, NCOA6, MIR499A, MIR499B, EDEM2, MIR1289-1, FER1L4, CPNE1, RBM12, BLCAP, CTNNBL1, ENSG00000285144, LOC149684, KIAA1755,
BPI, SNORA71A, ADIG, ENSG00000289012, ACTR5, SACK1D, AL035251.1, SRSF6, ENSG00000288000, ENSG00000215467, LINC01728, GDAP1L1, HNF4A, R3HDML-AS1, MIR3646, SERINC3, SLPI, WFDC2, LOC107987282, WFDC13, CD40, EYA2, LOC100131496, ZMYND8, RPL35AP,
RNU6-563P, ENSG00000229853, AL354813.1, AL357558.3, LINC01523, DDX27, RNU6-919P, DPM1, MOCS3, ENSG00000232465, ENSG00000236352, DOK5, ENSG00000235166, LINC01716, AL157414.2, AL109955.2, ENSG00000124097, PCK1, RAB22A, APCDD1L, APCDD1L-DT, AL139349.1, ENSG00000237121, MIR298, GNAS-AS1,
ENSG00000274491, ENSG00000275069, AL121917.2, ENSG00000225806, AL389889.2, PHACTR3, AL365229.1, MIR4758, ENSG00000275437, CABLES2, MIR133A2, RPL7P3, ENSG00000273812, ENSG00000289634, ENSG00000232121, NTSR1, ENSG00000223669, BHLHE23, AL096828.1, ENSG00000226390, KCNQ2, SRMS, TNFRSF6B, ENSG00000231208, ENSG00000279610,
DNAJC5, MIR1914, ZNF512B, C20orf204, SOX18, AL355803.1, RGS19, OPRL1, ENSG00000275945, GAPDHP16, RBMX2P1, ASMER1, AF127577.3, AF127577.2, NRIP1, AP001172.1, ENSG00000278181, LINC01549, ENSG00000226580, ENSG00000230198, ENSG00000233480, NCAM2, LOC105372753, MRPL39, RNU6-123P,
AP001595.2, CYYR1-AS1, AJ006995.1, LINC01695, CCT8, MAP3K7CL, LOC124900469, HUNK, ENSG00000237138, ENSG00000230323, MIS18A, EVA1C, ENSG00000238220, OLIG1, LOC101928107, GART, SON, CRYZL1, LOC124905013, SLC5A3, MRPS6, ENSG00000272657, KCNE1, ENSG00000288711, LINC00160,
LINC01426, RUNX1-AS1, ENSG00000230212, DOP1B, TTC3, AP001432.1, ENSG00000289445, GET1-SH3BGR, PCP4, TFF2, TMPRSS3, RSPH1, RSPH1-DT, ENSG00000237864, AP001053.1, ENSG00000288593, LOC105372832, AIRE, AP001062.1, TRPM2, ENSG00000230061, LOC124905069, LRRC3, LRRC3-DT, KRTAP10-2,
KRTAP10-6, KRTAP12-3, ENSG00000236382, ITGB2-AS1, AP001505.1, LINC00334, COL18A1-AS2, MIR6815, AJ011931.1, COL6A1, AP001476.1, FTCD-AS1, SPATC1L, MCM3AP, YBEY, ENSG00000236325, CECR3, USP18, DGCR6, ENSG00000283809, ENSG00000237517, CA15P1, ESS2, SLC25A1, CLTCL1,
ENSG00000287146, ENSG00000281548, SEPTIN5, MIR3618, MIR1306, MIR1286, AC007663.4, ZNF74, SCARF2, RNY1P9, MED15, LINC01637, LZTR1, AC002470.1, ENSG00000284060, HIC2, CCDC116, TOP3B, IGLVI-70, ENSG00000253794, PRAMENP, ENSG00000253242, ENSG00000254308, IGLV1-51, IGLV9-49

Transcription factor: TFAP2A (transcription factor AP-2 alpha)
